# anatomical structure morphogenesis (GO:0009653)

Organism: Rattus norvegicus
Source: miEAA, GO Annotations indirect mature

microRNAs (5):
- rno-miR-34a-3p
- rno-miR-21-5p
- rno-miR-9a-5p
- rno-miR-146a-5p
- rno-miR-29a-3p
